Organism: Candida albicans SC5314
Source: Gene Ontology annotations
Aspect: biological process
Evidence codes: IBA biological aspect of ancestor; IEA electronic annotation

Genes annotated directly (1):
- UGA2 (Uga2p): acts upstream of or within, IEA | involved in, IBA

Genes annotated directly: involved in, IBA (4):
UGA11, UGA1, CAALFM_C303470WA, CAALFM_C103440CA

GO term: GABA catabolic process
The chemical reactions and pathways resulting in the breakdown of gamma-aminobutyric acid (GABA).
Identifier: GO:0009450
Synonyms: 4-aminobutanoate catabolic process; 4-aminobutanoate catabolism; 4-aminobutyrate catabolic process; 4-aminobutyrate catabolism; GABA catabolism; gamma-aminobutyric acid breakdown
Parent terms: is a amino acid catabolic process; is a non-proteinogenic amino acid catabolic process
